GO0042596 fear response
Rattus norvegicus, miEAA, miRWalk GO mature

microRNAs (4):
rno-miR-376b-5p, rno-miR-124-3p, rno-let-7d-5p, rno-miR-134-5p
